Mitochondrial encephalomyopathy lactic acidosis and stroke-like episodes
Homo sapiens, Enrichr library Rare Diseases AutoRIF ARCHS4 Predictions

Set type: genes associated with a disease
Resource: https://amp.pharm.mssm.edu/geneshot/

Genes (200):
DCXR, HNRNPF, BAG6, LMNB2, SENP3, BSG, RRS1, AFG3L2, HDGF, ESRRA, MRPL28, ZNF598, MRPL37, SMG5, ZDHHC5, GCN1, SLC25A10, CHERP, NOC2L, VCP, SDF4, POLRMT, ALDOA, SGTA, SLC39A14,
TMEM250, GTF2H4, KLF16, KIAA2013, RNPEP, CAPNS1, MT-ND2, DDX54, DHX16, ETF1, SCYL1, SLC39A1, GRINA, TEAD4, FKBP4, ATXN2L, PTPA, BCAP31, TKT, HNRNPL, SND1, SLC1A5, PSMD3, CCT3, SLC27A4,
RAB1B, HSPA9, POLD1, WDR4, NCLN, NUCB1, GATAD2A, ZNF768, THOP1, KHSRP, NELFB, ISOC2, LRRC59, NACC1, WDR5, ADIPOR2, PTGES2, TOMM40, LARP1, SZRD1, SEPHS2, USP5, TRAP1, PSME3, DNAJC11,
SF3B4, CCT5, HIRA, SMPD4, ANAPC2, SRM, TRIP10, AHCY, RER1, MLF2, ALDH4A1, CLUH, ISY1-RAB43, APH1A, CCAR2, APEH, CLPTM1, PRELID1, AARS1, U2AF2, SNRPB, PDIA6, AP2M1, MOGS, GARS1,
RCC2, EIF3C, HNRNPAB, FASTKD4, MYBBP1A, ADRM1, EIF4H, IARS2, EIF4G1, UPF1, GPS1, AK2, CCDC86, SEC61A1, IPO4, PYCR1, ATIC, PPIF, MT-CO1, NDUFV1, SRRT, IFRD2, LONP1, YARS1, PGAM1,
PCYT2, P4HB, CDC34, FLII, SLC4A2, PRDX1, CMTR1, CCT7, DAZAP1, RANGAP1, MYBL2, POLR2E, SCAF1, SMARCD2, PA2G4, PPM1G, TRIP6, XAB2, NSUN2, IRAK1, CCDC47, ICMT, PLEKHM2, SSRP1, PPP5C,
CYC1, NME2, TAOK2, AURKAIP1, PTBP1, ELK1, MAFG, RAB35, TRAF7, TUFM, EIF5A, VARS1, PES1, TPD52L2, ILRUN, NPM3, COASY, SPR, CDC37, ABCD1, ATAD3A, PHB1, PABPC4, SURF4, GPX4,
DHX37, SLC25A1, HNRNPM, AUP1, CARM1, MTHFD1, DUS1L, AP3D1, GANAB, AKT1S1, STIP1, PRPF19, NOMO1, EIF3B, SART1, MDH2, MRPL12, SLC39A7, C1QBP, CERS2, TRIM28, NOP9, RCC1, RAB5C, TTLL12
